Organism: Candida tropicalis MYA-3404
Source: Gene Ontology annotations
Aspect: cellular component
Evidence codes: IEA electronic annotation

Genes annotated directly (1):
- VMA13 (H(+)-transporting V1 sector ATPase subunit H): part of, IEA

GO term: vacuolar proton-transporting V-type ATPase, V1 domain
The V1 domain of a proton-transporting V-type ATPase found in the vacuolar membrane.
Identifier: GO:0000221
Synonyms: vacuolar hydrogen ion-transporting ATPase V1 domain
Parent terms: is a proton-transporting V-type ATPase, V1 domain; part of vacuolar proton-transporting V-type ATPase complex
